Phenotype: head blaze
Species: Mus musculus
Database: Mouse Genome Informatics, Mammalian Phenotype annotations of single-gene genotypes
Description: the appearance of a stripe of white fur on the head
Identifier: MP:0000370
Parent terms: is a abnormal coat/hair pigmentation

Genes whose perturbation gives this phenotype (9):
- Kit (Kit proto-oncogene receptor tyrosine kinase): Kit<W-39H>/Kit<+>; Kit<W-57J>/Kit<W-57J> PMID:9006068; Kit<Mhdasow3>/Kit<+>; 2 more
- Sox10 (SRY (sex determining region Y)-box 10): Sox10<gt>/Sox10<gt> PMID:3855546; Sox10<gt>/Sox10<gt> PMID:25399070
- Snai2 (snail family zinc finger 2): Snai2<tm2Grid>/Snai2<tm2Grid> PMID:12149208
- rslk: rslk/rslk
- Mhdasco6: Mhdasco6/Mhdasco6<+>
- Ets1 (Ets proto-oncogene 1, transcription factor): Ets1<vs>/Ets1<vs>
- rg: rg/rg
- Kitl (kit ligand): Kitl<Sl>/Kitl<+>; Kitl<Sl-18H>/Kitl<+>; Kitl<Sl-18H>/Kitl<Sl-con>; 1 more
- rs (recessive spotting): rs/rs; rs<2J>/rs<2J>
